Organism: Homo sapiens
Source: Harmonizome dataset COSMIC Cell Line Gene Mutation Profiles
Set type: cell line
Association: gene-cell line associations by mutation of gene in cell line
Measurement: gene mutation by data aggregation

Genes (448):
A1BG, A2ML1, ABCA13, ABCB11, ABCB4, ABCC8, ABI1, ACSM2B, ADCY3, ADGRD1, ADGRL3, AFDN, AGER, AGK, AHNAK, AKAP3, ALDH16A1, ALDH1B1, ALG13, ALMS1, ALS2, AMY2B, ANKRD20A4P, ANKRD36C, ANO1,
APC, APCDD1L, APH1A, ARFIP2, ARHGAP20, ARMCX4, ATP10D, ATR, ATRN, AUP1, AXIN2, BACH2, BANK1, BCOR, BICD1, BIRC6, BLNK, BMPR1A, BRPF3, BYSL, C4A, C4B, C6, CABLES1, CACNA1C,
CAD, CCDC34, CCL11, CCL20, CCNF, CCNT1, CD163, CD1E, CDCP2, CDH11, CDH5, CELSR2, CEMIP2, CENPT, CHD6, CHRNA1, CIC, CIITA, CLCNKB, CNTNAP1, CNTRL, COASY, COL1A2, COL28A1, COL9A1,
COL9A2, COMP, COPS7B, COQ7, CPN2, CRIPT, CRISPLD2, CSDE1, CSMD1, CSPG4, CTNND2, CTTN, CUL9, CYP2A7P1, DACH1, DCAF12L1, DCHS2, DCX, DDX56, DENND5A, DGKZ, DHCR7, DIP2C, DLG5, DMBT1,
DNAH1, DNAH11, DNAH9, DNALI1, DNM1L, DNMT3A, DOCK6, DOCK9, DPM3, DSCAM, DTD1, DUSP6, DXO, DYRK1B, DYSF, EML3, EML5, ENTREP2, EPAS1, EPB41L4A, EPHB1, ETV1, EXTL3, FABP7, FAM120AOS,
FAM163B, FANCB, FBLIM1, FCGBP, FLG, FLOT2, FN1, FOLH1B, FOXC1, FPR2, FRAS1, FRAT1, FSHR, FUT6, GABBR1, GABRA1, GABRB1, GADL1, GDF10, GDF5, GDF5-AS1, GGTLC1, GJB4, GLIS1, GNA14,
GNAO1, GPBAR1, GPC5, GPN1, GPR148, GPRASP2, GPRASP3, GRHL2, GRIA1, GRXCR1, GTF3C1, GYPE, GYS2, GZMM, H2BW2, HDAC5, HDAC6, HECTD2, HGFAC, HLA-DQB2, HLX, HOXB13, HRNR, HYDIN, IFNA14,
IFNW1, IGSF22, IKZF4, IL1RAPL1, IMPG1, INSR, ITGA9, ITIH6, JCAD, KCNA5, KCNJ12, KCNN2, KDM5A, KIAA1671, KLHL1, KRAS, KRT1, LAMA4, LDHA, LHFPL6, LILRB1, LILRB5, LIM2, LIMCH1, LPP,
LRCH3, LRRC53, LRRC55, LRRC8A, LRRIQ1, LRRK2, LSAMP, LUM, MACF1, MAN1A1, MAP1A, MAP1B, MAP2, MARCHF10, MC1R, MCM3AP, MCOLN1, MCRS1, MGAM, MGAT5B, MIB2, MICU2, MMD2, MMP17, MPP4,
MRC2, MRPL37, MSS51, MUC16, MUC4, MYH7, MYH8, MYO1A, MYO1F, MYO3B, MYT1L, NAMPTP1, NCAPD3, NCOR2, NCSTN, NEFH, NEK11, NFIX, NID1, NKX2-5, NKX6-1, NLRC5, NOVA2, NPHS1, NPR1,
NR2E1, NRCAM, NT5DC1, OAT, OGDHL, OPTN, OR10G9, OR4A5, OR4M2, OR51M1, OR52J3, OR6N2, OR8H1, PANK2, PAQR4, PASK, PCDH18, PCDHB14, PCDHGA12, PCLO, PCNX3, PCOLCE, PDCL, PDE1A, PDE6A,
PDGFC, PDPN, PDXDC2P-NPIPB14P, PHC2, PHKB, PI4KB, PIDD1, PIK3C2B, PIK3CA, PIKFYVE, PITRM1, PKN1, PLCE1, PLEKHA7, PLEKHH2, PLEKHM1, PLG, PLTP, PLXNB3, POLR3E, PPP4R1L, PRDX1, PROM2, PRP4K, PRR11,
PRRC2A, PTCHD4, PTGDS, PTPRE, PTPRM, PTPRZ1, RACGAP1, RAD21L1, RAPH1, RASSF2, RBBP9, RBM27, RBM28, REG1B, RET, RFX4, RFX6, RHBDL1, RIN2, RINL, RNASE11, RNF6, RPE, RPL12, RRAS,
RSAD2, SACS, SCN3A, SCN5A, SEC24B, SEC24C, SELENOV, SEMA3F, SEMA4C, SERPINA7, SF3B5, SFTPD, SH2D3C, SH2D5, SH3PXD2B, SHROOM3, SIGLEC11, SIRT1, SLC12A7, SLC16A7, SLC23A2, SLC24A5, SLC35A1, SLC35E2A, SLC9A9,
SLF2, SLIT3, SLITRK2, SLX4, SMAD4, SMG1, SMPD4, SNX3, SON, SPATA31D1, SPATA31D4, SPDYC, SPIDR, SPSB3, SRSF6, SSBP3, STAB1, STEAP1B, SULT1E1, SUN5, SWAP70, SYCP3, SYMPK, SYNE1, TAS2R14,
TCEAL4, TCOF1, TENT4B, TEPSIN, TEX13A, THSD4, TICAM1, TJP3, TLR2, TMEM132A, TMEM175, TMEM184B, TMEM69, TNFRSF12A, TNFRSF25, TNFSF13B, TP53, TPD52L2, TPO, TPSB2, TPTE, TRANK1, TRAPPC8, TRDN, TRIP10,
TSLIG3C, TTN, TULP4, UMPS, UNC5D, UNC79, UROS, USP19, USP31, USP40, VPS13C, WDFY4, WDR49, WDR59, WDR77, WRAP53, WWP2, YEATS2, YTHDF1, ZBTB20, ZBTB39, ZC3H11A, ZDHHC7, ZFHX3, ZFHX4,
ZIC4, ZMYM6, ZNF180, ZNF215, ZNF292, ZNF354A, ZNF451, ZNF474, ZNF487, ZNF492, ZNF536, ZNF556, ZNF560, ZNF630, ZNF682, ZNF783, ZNF792, ZNF81, ZNF91, ZP1, ZP3, ZSCAN25, ZSWIM3

Gene set: T84
